Familial sick sinus syndrome ORPHA:166282
Homo sapiens, Enrichr library Orphanet Augmented 2021

Set type: genes associated with a disease
Resource: http://www.orphadata.org/

Genes (101):
ABCG4, ACTA1, ACTC1, ACTN2, ADAMTS19, ADCY5, ANK2, ART5, C10orf71, C2CD4C, CACNA1B, CAND2, CAP2, CAVIN4, CECR2, CKM, CLDN6, CNTFR, CSRP3, CTNNA3, DUSP26, EEF1A2, EFNB3, ENTREP1, EPHA7,
ERC2, FBN3, FHOD3, FLNC, FRAS1, GAL3ST3, HAND1, HCN4, HRC, IGDCC4, IGFBPL1, IL17RD, KCNJ4, KCNQ2, KIF1A, LINGO1, MAGEL2, MAPK4, MARCHF11, MARK1, MPP2, MSI1, MYADML2, MYH6, MYH7,
MYL2, MYL3, MYL7, MYOZ2, NALF2, NDRG4, NES, NKAIN1, NMRK2, NPPB, NTMT2, OBSL1, PFKM, PHF21B, PPP1R3A, PRKAA2, PRSS42P, PRSS44P, PRSS45P, PWWP3B, RBFOX1, RBM20, RBM24, RCOR2, REEP1,
REEP2, RIMS4, SALL3, SCN5A, SEMA5B, SLC27A6, SLC4A3, SMIM10L2B, SMPX, SMTNL2, SMYD1, SNAP91, SPEG, SPSB4, ST8SIA2, STYXL2, TENM3, TMEM179, TMEM200C, TNNC1, TNNI3, TNNT2, TRDN, TRIM54, ZDHHC22,
ZNF423
